Organism: Caenorhabditis elegans
Source: WormEnrichr library Coexpression Predicted GO Molecular Function 2018
Set type: genes predicted for the term from their co-expression with genes already linked to it

Genes (49):
- hrpa-1 (Heterogeneous nuclear ribonucleoprotein A1)
- trr-1 (Transcription-associated protein 1)
- apc-1 (Anaphase-promoting complex subunit 1)
- mys-2 (Histone acetyltransferase)
- prp-8 (Pre-mRNA-splicing factor 8 homolog)
- dcr-1 (Death-promoting deoxyribonuclease)
- pbrm-1 (Bromo domain-containing protein;HMG box domain-containing protein)
- zen-4 (Kinesin-like protein)
- rbr-2 (Lysine-specific demethylase rbr-2)
- rha-1 (ATP-dependent RNA helicase A;RNA helicase)
- taf-1 (Bromo domain-containing protein;Transcription initiation factor TFIID subunit 1)
- athp-2 (Bromodomain adjacent to zinc finger domain protein 1A)
- phf-10 (PHD finger protein 10;PHD-type domain-containing protein)
- pole-1 (DNA polymerase epsilon catalytic subunit)
- snrp-200 (U5 small nuclear ribonucleoprotein 200 kDa helicase)
- jmjd-2 (Lysine-specific demethylase 4)
- cdl-1 (Histone RNA hairpin-binding protein)
- gcn-2 (Eukaryotic translation initiation factor 2-alpha kinase gcn-2)
- icp-1 (Inner centromere protein ARK-binding domain-containing protein)
- cbp-1 (Protein cbp-1)
- wnk-1 (Serine/threonine-protein kinase WNK)
- pig-1 (Maternal embryonic leucine zipper kinase)
- lex-1 (Tat-binding homolog 7)
- ama-1 (DNA-directed RNA polymerase II subunit RPB1)
- let-418 (Protein let-418)
- atm-1 (Serine/threonine-protein kinase ATM)
- sftb-1 (Splicing factor 3B subunit 1 domain-containing protein)
- pola-1 (DNA polymerase)
- chd-3 (Chromodomain-helicase-DNA-binding protein 3 homolog)
- npp-10 (Nuclear pore complex protein Nup98)
- scc-1 (Sister chromatid cohesion protein 1)
- tsr-1 (Xpo1 domain-containing protein)
- ani-1 (Anillin-like protein 1)
- lsy-12 (Histone acetyltransferase lsy-12)
- scc-3 (Cohesin subunit scc-3)
- sop-2 (Polycomb protein sop-2;SAM domain-containing protein)
- F39F10.2 (non-specific serine/threonine protein kinase)
- sam-10 (Single-stranded DNA-binding protein homolog sam-10)
- arid-1 (AT-rich interactive domain-containing protein arid-1)
- ssl-1 (Helicase ssl-1)
- ham-3 (SWI/SNF chromatin-remodeling accessory subunit 1)
- apc-17 (Anaphase-promoting complex subunit 1)
- fcd-2 (FANCD2)
- lin-35 (Retinoblastoma-like protein homolog lin-35)
- let-526 (ARID domain-containing protein)
- cyk-4 (Rac GTPase-activating protein 1)
- asd-1 (RRM domain-containing protein)
- bmk-1 (Kinesin-like protein)
- alg-2 (Protein argonaute-1)

Gene list: histone-lysine N-methyltransferase activity (GO:0018024)
